Organism: Rattus norvegicus
Source: Rat Genome Database disease ontology annotations
Evidence codes: ISO sequence orthology

Genes annotated directly (1):
- Prph2 (peripherin 2): ISO from CTD; ISO from OMIM; ISO from ClinVar PMID:10627133

Disease: Central Areolar Choroidal Dystrophy 2
Identifier: DOID:9005836
Synonyms: CACD2; progressive macular dystrophy
Parent terms: is a partial central choroid dystrophy
